GO term: transcription factor TFIIA complex
Species: Sus scrofa
Database: Gene Ontology annotations
Description: A component of the transcription machinery of RNA Polymerase II. In humans, TFIIA is a heterotrimer composed of an alpha (P35), beta (P19) and gamma subunits (P12).
Identifier: GO:0005672
Parent terms: is a RNA polymerase II transcription regulator complex; part of RNA polymerase II, holoenzyme
Aspect: cellular component
Evidence codes: IBA biological aspect of ancestor; IEA electronic annotation

Genes annotated directly (2):
- SLC2A12 (solute carrier family 2 member 12): part of, IEA
- GTF2A2 (general transcription factor IIA subunit 2): part of, IEA

Genes annotated directly: part of, IEA; IBA (5):
A0A286ZZK3, A0A287ARI6, A0A287B4W4, GTF2A1, GTF2A1L
